GTEx eQTL
Organism: Homo sapiens
Source: Harmonizome
significance values for all gene-SNP pairs testing likelihood that SNP affects gene expression

chr6:33052167:D: HLA-DPB1
  SNP on chromosome chr6 (dbSNP)
chr4:44723646:D: GNPDA2
  SNP on chromosome chr4 (dbSNP)
chr20:34165419:I: RPL36P4
  SNP on chromosome chr20 (dbSNP)
chr19:35177316:D: ZNF302
  SNP on chromosome chr19 (dbSNP)
chr8:33345202:D: POFUT3
  SNP on chromosome chr8 (dbSNP)
rs116812996: RPS18
  SNP on chromosome chr6 (dbSNP)
rs4148876: HLA-DOB
  SNP on chromosome chr6 (dbSNP)
rs111899355: HLA-W
  SNP on chromosome chr6 (dbSNP)
rs11935857: SRD5A3
  SNP on chromosome chr4 (dbSNP)
rs147253019: POMZP3
  SNP on chromosome chr7 (dbSNP)
rs62215189: SPATC1L
  SNP on chromosome chr21 (dbSNP)
rs7341400: STAG3L4
  SNP on chromosome chr7 (dbSNP)
rs4148974: NDUFV3
  SNP on chromosome chr21 (dbSNP)
rs144468477: DDX11L2
  SNP on chromosome chr2 (dbSNP)
rs9273125: HLA-DQA1
  SNP on chromosome chr6 (dbSNP)
rs112314485: HLA-J
  SNP on chromosome chr6 (dbSNP)
rs9274489: HLA-DQB1
  SNP on chromosome chr6 (dbSNP)
rs28551159: BTN3A2
  SNP on chromosome chr6 (dbSNP)
rs111322300: TRAPPC4
  SNP on chromosome chr11 (dbSNP)
rs4985460: PDXDC2P-NPIPB14P
  SNP on chromosome chr16 (dbSNP)
rs6723126: TRAPPC12-AS1
  SNP on chromosome chr2 (dbSNP)
rs7245624: MRPL54
  SNP on chromosome chr19 (dbSNP)
rs72753931: AP3B2
  SNP on chromosome chr15 (dbSNP)
rs9271148: HLA-DRB1
  SNP on chromosome chr6 (dbSNP)
rs116836350: HLA-U
  SNP on chromosome chr6 (dbSNP)
rs1458255: RPL9
  SNP on chromosome chr4 (dbSNP)
rs3735173: LRRC61
  SNP on chromosome chr7 (dbSNP)
rs34879829: MIR631
  SNP on chromosome chr15 (dbSNP)
rs10273761: PSPHP1
  SNP on chromosome chr7 (dbSNP)
rs1204501: DECR2
  SNP on chromosome chr16 (dbSNP)
